SKES1
Homo sapiens, Harmonizome dataset CCLE Cell Line Gene Expression Profiles

disease: sarcoma (anaplastic osteosarcoma or Ewings sarcoma) (Cell Line Ontology, CLO_0009036)

Set type: cell line
Association: gene-cell line associations by differential expression of gene across cell lines
Measurement: gene expression by microarray

High expression (475):
PAX7, MYO1H, DAB1, NUP188, SECISBP2, EPB41, IGF2BP1, EZH2, SYCP1, ANKRD34A, CAMK1G, NEUROD6, FNDC1, PTGER3, PPP1R1A, PHOSPHO1, EGFLAM, FCGRT, DCHS2, PDS5B, TARBP2, EMCN, RBM11, EXOSC2, HSD11B1L,
LIPI, SNRPF, UBE3D, CHD3, HOXD13, ATG10, KMO, POU3F1, ATP11C, LDHAL6A, MRPL22, FANCC, LINGO1, ERCC6L2-AS1, FAT4, DTNBP1, RAVER2, PARP11, MACROH2A2, MAD2L2, KCNN1, UCK1, MAPT-AS1, PGLYRP2, TRAV6,
ADGRA1, GAS1, CYYR1, PRRC2B, MTR, HOTAIR, SET, OLFML3, WWOX, JAKMIP2, ATP2B3, NCKAP1L, ANKRD7, MYOM2, ZNF362, CCK, C4orf36, ZFTA, GRIK3, GRM2, RMI1, YTHDF2, MRO, TAFA2, AKAP7,
PTPN5, BCL11B, PLCXD2, ACACB, MYL6B, DYNC2I2, KDSR, GPR17, CYP4F22, FBN3, TEAD2, BTBD17, CARHSP1, NAB2, GPX7, NKX3-2, DNAJB13, AAAS, POLE, LOC100506870, POU3F2, ACTN2, OTX2-AS1, PCDH17, NPW,
TBX5, ASB12, TMEM220, CRYGS, ARPP21, KL, NKX6-1, NME4, CCDC8, MAPT, PLPP6, ASIP, SMARCD3, HNRNPR, HOOK1, ANAPC7, ERFE, PHF13, TMEM98, MRPL42, ZNF618, LOC100506331, FUS, SNORC, TAFA5,
CUX2, C6, PRND, CLCA1, GTF2I, NELL2, CPNE4, GNA14, ZSWIM6, TRUB2, ZCRB1, PRAC2, TEX26, SLC16A11, KLRA1P, LCE1B, ENY2, MAFB, CBX5, ZIC3, ZNF876P, IL11RA, AP4M1, TRPM4, RBMX,
FZD1, DNLZ, HOXC11, SRSF10, ALG6, ATF7, LOC100507513, AP4B1, EWSAT1, TSHZ3, LKAAEAR1, MTERF2, SIAH3, HS3ST4, DNAJC12, CACNA1G, SLITRK3, LONRF1, LOC401463, PIERCE1, PALM3, ZNF649, EXO1, NUDT1, KCNH5,
SPATA6L, CAPRIN1, RERGL, DMRT1, IFT25, EXOSC10, GCM2, RNF141, LRRC47, UQCC6, GPR27, KCNA2, ZFP37, SMC2, NAA38, FUZ, MFAP4, ZNF300P1, RPA2, TMEM132B, ERI3, PENK, TRMT9B, UBAP2L, AMBN,
MEPCE, SOX1, PSMB7, ZMYND19, BHLHE22, L3MBTL3, SSBP1, NPY, SLC35F1, TMEFF2, KRT25, AMER2, ZNF560, KCNAB3, TG, BFSP1, DENND2C, ZNF79, RYR2, NRDC, IRAG1-AS1, NDST4, ENDOG, CDK13, KCNJ4,
DCC, CZIB, NMRAL1, SLCO5A1, NKX2-2, STARD13, SOX6, SYNPR, HEATR1, MAPKAPK5, ATP5MC2, PPP1R8, SPATA45, ATXN3L, OTX2, HNRNPK, ZRANB2, CSRP1, HOXC12, LSAMP, NPY5R, LRRC4C, LOC284600, STEAP2, ZNF398,
AHSG, SPHKAP, CACNB2, GLG1, SAG, TOE1, SHISA6, RPS20, ADGRB2, DYNLT2B, USP42, LOC100505797, HAUS7, GLE1, VASH1, TRAV5, ULBP1, KYAT3, EFCAB7, TMEM237, HCRTR2, NPY1R, BHLHE23, MYOZ3, ADRA1D,
L1TD1, ADRB1, RHBDD2, INTS6L, RNF175, SVBP, RFC5, SLC2A13, LRRC39, RFC2, DLG2, NUDT11, GTF3C4, SF3A3, APCDD1, NXPH2, LINC01550, DDX51, PLAG1, ESRRB, ANAPC5, DKK2, ANKRD45, CPSF6, SLC26A10P,
TSPAN11, DNAJC8, CNBP, POU6F1, CCDC106, RNF182, LMO3, MALRD1, CEACAM21, MAB21L3, PRSS35, LMF1, LINC02716, MAPK4, MGC27345, TBKBP1, CCDC171, LOXHD1, RC3H2, PRR19, ATP1B2, CAND1, IDE, POU4F1, ARMC12,
DCAF12L2, ZNF596, TBC1D13, FKTN, ZNF684, LOC100507520, TMEM91, MN1, RAX, CLUL1, PNMA3, PTBP2, MMAA, GRK5, DHX9, DRAXIN, MEIOB, ODF2, OBI1, HTATSF1, AKNAD1, NACA, PTPN13, NDUFC1, PRKG2,
PMF1, UTS2, PXMP2, RABGAP1, TMPO, ZNF428, FNBP1, HNRNPM, LINC03122, CEP78, SPATA33, LOC100379224, GUCA1A, ABRAXAS1, SRRM4, RACGAP1, CPB2, DDX20, SOX21, HNRNPD, ZNF718, FAM181A, PURG, IPO9, SFRP2,
MBD6, SOX11, GFRA2, MKLN1, EMILIN3, PRR5L, MGST3, AHCTF1, DTL, ZNF565, PPIEL, TTLL6, SETMAR, CHTOP, SCAF11, NEFH, PPIH, PLA2G3, TRAV8-6, CHRAC1, OTUD3, SCNN1G, MAP2K5, PTOV1, NDST3,
TDRD1, LRRC4, MIPOL1, RBBP4, GABRA1, GRP, CSAD, EPHA4, FBXO43, RFPL1S, CAPN6, ASB11, NKX2-5, ZNF84, QRFPR, LOC100507468, IGF1, MECP2, CENPF, HMGXB4, SLC25A33, TIMELESS, TSLIG1, CDK4, LOC100506314,
KCNE3, MCEMP1, RPL11, PROK2, ROR1, SRSF1, DNAAF11, ZNF436, RASL12, CENPS, MVB12B, CHAT, SLC35F3, DDX23, FLAD1, ITPK1-AS1, ZKSCAN2, ST7-AS1, GTF2H5, NCAN, ZMYM4, DCANP1, DIRC3, FAM181B, FAT3,
PARK7, ENPP3, SLC25A21, OLFM1, PSMD9, NUP214, PAK6-AS1, CDH8, NPB, CA11, FH, XKR4, ABL1, TFCP2, EBF3, ZNF449, TCEA3, ITM2A, DPYSL2, DPYSL5, PDE9A, KANK3, PIAS4, OR2L13, TAF13

Low expression (256):
ZC3HAV1, NKAPP1, CCDC158, OSBPL2, ESRG, ECI1, NUDT16, KLKB1, HDAC11, PTPN18, KRT86, TDH, RUNDC1, BFSP2, SPRYD7, MCCC2, CISD3, IRF2, SRXN1, NFKB1, AMFR, EIF2AK3, BECN1, AP2B1, TRIML2,
ANKRD28, FN3K, SLC6A5, PDXK, ASB16-AS1, LINC00051, ERLEC1, TSPAN32, TAP2, EFHB, PRAG1, PDE6H, ERO1A, CWC25, IFI30, NBR1, MINDY2, NHERF1, TGOLN2, EGOT, DHRS7, MOB3C, GBE1, NFKBIZ, LCP2,
DNAJC3, CRYBG3, LOC100506271, NLRX1, COX7B2, TOB1, SPTBN5, PROP1, GPR78, EPYC, HS3ST6, CCDC43, OR7A17, OTULIN, PEX5, PLEKHH3, NAGLU, ROCK1, CATSPERG, MBD2, ENDOD1, FLJ40288, SRSF8, SLC35F5, CD5L,
TTC7A, EHD4, XBP1, SLC13A2, BFAR, LOC727944, METRN, MANBA, INSL3, FHIP1A, ORMDL3, HAVCR2, BIK, FAM81A, TXLNA, LOC100506476, AFTPH, CDH18, LINC00467, ZP2, MOGS, B4GALT1, PPP2R5A, PAX8, TVP23A,
TMED7, RGL2, LNPEP, ASPRV1, STAT5B, SCRN2, PARP12, STIM1, STK26, GYG1, SNX14, SH3GL2, HOXA3, SERINC3, SPTSSA, YPEL4, LINC03040, STAG2, HIVEP2, MYH6, KRTCAP3, ITPR2, DIS3L, HYKK, IFNA8,
RAB27A, EXOC3L1, MLX, GDPD5, HERPUD1, HAGHL, ADAMTS15, PSG3, OLIG3, OSTF1, ACOXL, TNFSF8, AAGAB, CHRNA3, HS1BP3, APLP2, SAT1, RAMP3, RETREG3, COL5A3, TMPRSS2, FUCA2, MRPS30, CCNDBP1, SRPK3,
ARFGAP1, NEAT1, CNNM2, CSMD2, POM121L2, IL22RA1, NCEH1, HSPA12B, RIOK3, GBF1, ANTKMT, DELE1, CCPG1, ANKRD40CL, DSC1, WIPF2, PGAP3, CDK6, IRF1, LOC339807, GGT5, COASY, GIMAP7, WFDC12, TRIM21,
INE1, CPEB4, KCNA4, TPD52L2, KNDC1, ERCC6, GAN, HIC1, KCNE5, SUOX, LRP10, WIPI1, TMEM270, SKIC2, IL1RAPL1, SLC12A2, KREMEN2, EIF2D, TMEM50B, CRISP2, ERICH4, LBP, CCL21, DSPP, DIP2A,
SYVN1, LOC100505650, ADGRF2P, LOC648691, ANKRD37, TRAV12-2, MYL11, LINC00862, SLC5A9, IFI35, DNAJC21, FCRLB, TMUB2, RSPH9, PEX12, ADAMTS8, EPAS1, LOC401176, ACSBG1, CCDC88B, ATG4A, QPCTL, CLCF1, TMEM62, UBR3,
LOC100507156, SLC8A1, GALNT1, AIG1, CCL18, SPPL2C, HAGH, PNLIPRP3, CASP5, CLEC1B, GRID1, IL17RC, LOC145783, PTH2R, TTC39B, TNFRSF14, TTLL9, LRRFIP2, GBP5, EML3, MRPL45, KCNA10, GM2A, PRKAR1A, ANXA7,
ERVK13-1, ELL2, GRAMD1C, NFIL3, TAPBP, MXD1
